cohesin complex
Saccharomyces cerevisiae S288C, Gene Ontology annotations

A protein complex that is required for sister chromatid cohesion in eukaryotes. The cohesin complex forms a molecular ring complex, and is composed of structural maintenance of chromosomes (SMC) and kleisin proteins. For example, in yeast, the complex is composed of the SMC proteins Smc1p and Smc3p, and the kleisin protein Scc1p. In vertebrates, the complex is composed of the SMC1 (SMC1A or SMC1B) and SMC3 heterodimer attached via their hinge domains to a kleisin (RAD21, REC8 or RAD21L) which links them, and one STAG protein (STAG1, STAG2 or STAG3).

Identifier: GO:0008278
Synonyms: SMC/kleisin ring complex
Parent terms: is a protein-containing complex; part of chromosome
Child terms with annotated genes: mitotic cohesin complex (4); meiotic cohesin complex (4)
Aspect: cellular component
Evidence codes: IBA biological aspect of ancestor; IEA electronic annotation

Genes annotated directly (4):
- REC8 (Rec8p): part of, IEA; IBA
- SMC1 (cohesin subunit SMC1): part of, IEA; IBA
- MCD1 (kleisin alpha): part of, IEA
- IRR1 (cohesin subunit IRR1): part of, IBA

Further genes annotated to more specific terms (1):
- SMC3 (cohesin subunit SMC3)
